GO term: cellular hyperosmotic response
Species: Pseudomonas aeruginosa PAO1
Database: Gene Ontology annotations
Description: Any process that results in a change in state or activity of a cell (in terms of movement, secretion, enzyme production, gene expression, etc.) as a result of detection of, or exposure to, a hyperosmotic environment, i.e. an environment with a higher concentration of solutes than the organism or cell.
Identifier: GO:0071474
Synonyms: cellular HOG response; cellular hypertonic response; cellular response to hypertonicity
Parent terms: is a hyperosmotic response; is a cellular response to osmotic stress
Child terms with annotated genes: cellular hyperosmotic salinity response (6)
Aspect: biological process
Evidence codes: IEA electronic annotation

Genes annotated directly (1):
- treA (trehalase): involved in, IEA

Further genes annotated to more specific terms (6):
- PA3888 (ABC transporter permease)
- PA3889 (ABC transporter)
- PA3890 (ABC transporter permease)
- PA3891 (ABC transporter ATP-binding protein)
- PA3933 (choline transporter)
- PA5291 (choline transporter)
